Gene list: BIOCARTA_WNT_LRP6_PATHWAY
Species: Mus musculus
Database: MSigDB 2026.2.Mm, BioCarta pathways
Description: Wnt/LRP6 Signalling

Members (6):
Dkk1, Dkk2, Fzd1, Kremen2, Wnt8a, Wnt8b
